Organism: Homo sapiens
Source: Enrichr library Rummagene transcription factors
Set type: gene sets mined from supplementary tables of open-access papers
Resource: https://rummagene.com/

Genes (210):
ANKRD1, APP, AR, ARHGAP35, ARNT, ARNT2, ASCL1, ATF6, ATF6B, BARX1, BCL6, BHLHA15, BMAL1, BMAL2, BRD8, BUD31, CARHSP1, CBL, CC2D1A, CEBPA, CITED1, CITED2, CLOCK, CNOT7, CREB1,
CREBBP, CREBL2, CREM, DDIT3, DMRT1, ECSIT, ELF1, ELK3, EPAS1, ERG, ESR1, ESR2, FOS, FOXC1, FOXC2, FOXD1, FOXF1, FOXH1, FOXJ1, FOXL1, FOXL2, FOXN3, FOXO1, FOXO4, GLI1,
GLI2, GLI3, GSC, HBP1, HCLS1, HDGF, HES1, HES7, HEY1, HEY2, HEYL, HHEX, HIF1A, HIF3A, HINFP, HMGB1, HMGB2, HNF1A, HOXA13, HOXD3, IFT57, IRF9, JUN, KCNH8, KLF10,
KLF16, KLF6, KLF9, LEF1, LITAF, MAFA, MAPK8IP1, MECOM, MESP1, MIER1, MITF, MNDA, MSX1, MSX2, MTA1, NCOR1, NEUROD1, NFAT5, NFATC1, NFE2L2, NFKB1, NFKB2, NKX2-1, NKX2-2, NKX6-1,
NOTCH1, NOTCH2, NOTCH3, NOTCH4, NPAS1, NPAS2, NPAS3, NPAS4, NR0B1, NR1H2, NR1H4, NR1I2, NR1I3, NR2F1, NR2F2, NR2F6, NR3C1, NR3C2, NR4A1, NR4A2, ONECUT1, ONECUT2, OTX2, PDX1, PGR,
PML, PPARD, PPARG, PRDM16, PRDM4, PRRX1, PRRX2, PYHIN1, RARA, RARB, RARG, RB1, RBPJ, RBPJL, RCAN1, REL, RELA, RFXANK, RHOXF1, RNF4, RORA, RREB1, RUNX2, RXRA, SALL1,
SIM1, SIM2, SIX3, SMAD1, SMAD2, SMAD3, SMAD4, SMAD5, SMAD6, SMAD7, SMAD9, SOX17, SOX2, SOX4, SP100, SPEN, STAT1, STAT2, STAT3, STAT4, STAT5A, STAT5B, STAT6, STRN3, TBL1X,
TBL1XR1, TBL1Y, TBXT, TCF7, TCF7L1, TCF7L2, THOC1, THRA, TP53, TP63, TP73, TRIM16, TRIM16L, TULP4, VAV1, VDR, ZBTB33, ZC3H15, ZDHHC13, ZDHHC17, ZEB1, ZEB2, ZFAND5, ZFAND6, ZFP36,
ZFYVE16, ZFYVE28, ZFYVE9, ZGPAT, ZIC1, ZNF106, ZNF219, ZNF8, ZPR1, ZRANB1

Set: PMC4196905-pone.0109569.s008.xlsx-Intersection-AHR AHR
Study: PMC4196905
